RH18
Homo sapiens, Harmonizome dataset CCLE Cell Line Gene Expression Profiles

Human rhabdomyosarcoma cell line. (BRENDA Tissue and Enzyme Source Ontology, BTO_0005380)

Set type: cell line
Association: gene-cell line associations by differential expression of gene across cell lines
Measurement: gene expression by microarray

High expression (350):
CCNT1, FRS2, ADCY6, KANSL2, MYRFL, LINC00189, MDM2, BMPER, CCT2, SEMA3E, RPAP3, LRTM2, ACVR2A, VDR, SLC26A10P, MYF6, TMEM106C, APP, GALNT15, ASB5, SYNPO2L, MYF5, ALPL, DSCR8, ADAMTS5,
PAPPA, LINC02880, RCAN1, FBN2, FKBP7, IRGQ, SAR1A, STAM2, CPA4, CYTL1, MSTN, SGCA, CPA1, DES, PSG2, YEATS4, SLC35E3, CLIP3, FKBP14, DSEL, COL3A1, DSCR4, LIN37, VPS41, COL6A6,
SEPTIN7, BBS9, IP6K3, BACH1, ZNF442, MYOZ1, MXRA5, LOC100130705, RCN3, RAPSN, ODAD2, GSG1, MUSK, LRRN4CL, CHRNA1, DNAAF9, LRRC17, TGFBR1, NUP107, MAP3K7CL, GRIA1, IGDCC4, PCNX1, CDC42EP3, GAL3ST4,
PVALB, EBF3, TNNT2, THAP8, CACNA2D4, SEC23IP, LYPD6, THOC5, ATP6AP2, MKX, ACTC1, OS9, COL14A1, F2RL2, TBC1D20, VGLL2, CCL7, ZNF583, ARMCX3, BPGM, LOC100506725, GUCY1A2, LATS2, NRBF2, LOC100132891,
ELN, TNNI1, ENDOU, CCL11, COG5, SMARCD3, MARS1, UFM1, PSG5, PIP4K2C, PKNOX2, KLHDC10, GLI3, COL12A1, CDH15, CDH13, PANX3, SERPINF1, SP140L, PLXDC1, SLC38A6, PAMR1, RABGEF1, MMP12, MAGEL2,
CTLA4, ZNF365, ZNF556, P4HA1, SCN8A, SFTA1P, GLIPR2, DNAJB6, DORIP1, MAP4K3, NEK11, DACT3, ZFYVE1, CYCS, ENOX1, LINC00545, OLAH, DDIT3, LRP1, YKT6, GORASP2, TNPO1, SEC23A, LYLDT1, MYL1,
THBS3, PSG3, KCNB1, COL15A1, PREPL, TSPYL2, PPP1R3C, DNAJB9, C1orf54, TNFSF18, HSPB3, ANTXR1, ZNF565, LANCL2, ATP2B1, ELMO2, LOC440028, YTHDF3, ST13, SEPTIN11, INHBE, CPA3, FLRT2, SPATA9, GASK1B,
MARCHF2, DLGAP4, SGCG, TMEM87B, SERINC1, BMP1, ADRA2A, TTC3, MAP1LC3C, PSG9, RALA, C1QTNF3, RND3, TMEM119, TCEAL7, PELO, CALD1, VIPAS39, DNASE1L1, FAM161B, PLCD4, VCL, TRIM55, WDR25, ABHD4,
DIRC3, ARFGAP1, CDK4, DTX3, HSD17B6, IL17D, KLF14, STAT2, SCRN1, FBXL12, JCAD, COL5A2, WBP1L, CPZ, PTCHD4, LOC100507477, ARL15, ABI3BP, SNPH, KLHL41, CLN8, QRICH2, RAB23, PTX3, COL1A2,
RHOBTB1, RAB3IP, ISLR, PITX2, AKAP6, C1QTNF2, MARCKS, CORO2B, PEBP4, GOPC, RPS6KA2, LEFTY1, GREM1, MYL4, GGT5, TAC3, DACT1, OLFML2A, LOC100506388, ZNF106, LAPTM4A, SGTB, PAX7, PDIA5, BORCS7,
FBLN5, LY96, MAP4K5, ADCY9, OLFML3, TBL2, ZNF846, PDCD1LG2, PTPN21, KRT34, FOXN3, VGLL3, QTMAN, ATL1, DAB2, FNDC3A, KLHDC1, COL5A3, PCDHAC2, ZHX3, KCTD5, HERPUD2, ECM2, RIOK2, MEST,
TRAK2, RGMB, ATRN, APBA3, SH3RF3, HEATR5A, TMEM217, TPD52L2, VASH2, ACOT12, BEST3, MYOCD, TBC1D24, PRR16, CFL2, NPR3, PEG3, CHPF, NANP, ANKRD1, UGGT1, KDELR2, EHD3, FGF1, LOC728392,
PCDHB4, EGR2, ZKSCAN5, C10orf88, METTL8, SLC30A4, NCAM1, STX12, COL11A1, RRBP1, EDEM2, C14orf39, DUSP13B, METTL22, SIRT2, NCKAP5, MGRN1, DMPK, CCND2, AFF3, SEMA3D, ACTR10, HIVEP1, LOC100132735, TRO,
HOTAIR, ASIC3, GFPT1, MAGED2, TSPAN7, FAT3, NACAD, ARHGEF9, PNMA8A, CREB5, COG6, TNS1, FBN1, ATP6V0D2, ANGPTL4, FAM177A1, LAMB1, UBE2D1, SLC38A4, PSG1, MYO1B, TSLIG3A, NID1, ARMCX1, TP53INP2

Low expression (846):
OFD1, ST20-AS1, FAM221B, ANP32B, BEST4, TOMM40L, NOP14, HIRIP3, LRRC61, POU6F2, ACP4, DIP2C-AS1, ANKRD24, FANCA, NME3, TRIM14, OARD1, RFC5, MESP2, CINP, DNALI1, ENSA, UBE2D3, TAS2R13, ITGB3BP,
OR2L2, TMEM205, RABL6, LOC100506797, BPIFC, SGO1, SLC25A41, CCP110, SMC2, NCAPH2, LOC100289361, NRAP, CPLANE2, ZNF605, SPOUT1, RAB28, TMEM69, POLA2, THUMPD3, GMPPB, PXMP2, THRSP, MYH8, RCC1, FDPS,
KIF22, CDKN3, NSD2, LOC283887, ORMDL2, SLC37A4, CD2AP, LOC100507564, LINC01550, PRSS55, INTS6-AS1, RAD51, NDUFAF3, BICDL1, FGR, IGSF6, TAAR8, TAPBP, RMI1, CCKAR, HMGB2, NLRX1, NME6, GNMT, ZNF252P-AS1,
LMO1, TMEM223, CFAP54, OTUD7A, ASMTL-AS1, SFT2D3, GRID2, POLQ, SAPCD2, ASB10, PHKA1, CTAG2, SHISA6, ZNF76, MUC20, BOLA1, ZMYND19, LOC100147773, DHX15, PSMB7, RDM1, PHYHIP, HCN1, CHST1, HYDIN,
DYNC2I2, CKS2, MND1, VPS13A, PARP14, GINS2, MRPS7, KRT84, CCNB2, GASK1A, TMOD4, PRSS30P, DUSP26, NELFB, FANCE, ZDHHC12, TIMELESS, CHTF8, CYP3A4, TRAF2, CENPE, PLK4, DAO, CPT2, NCKAP1L,
OIP5, TRAIP, NKAPP1, RASL12, DAZAP1, KIFC1, MPV17L, CDC45, RAD54L, NRSN1, LIPC, OTUD4, APOBEC2, EPHA3, AGTPBP1, SHMT1, FOXM1, CRTAC1, KLK7, EDA, RFC4, NUF2, CHGA, LGALS8-AS1, TRAV5,
TMEM256, CD300LF, RACGAP1, CADM3, LOC283693, CHTF18, FANCI, PTTG3P, CHIT1, SRSF2, CACNB2, SCRT1, H1-1, GPR61, TCF19, KCNK7, NEU4, SREBF1, APCS, BTC, ST20, JAGN1, CALML4, CCDC27, PAXX,
CYP2A6, ALG10, PRR14, TACC3, POC1A, HCG27, AFG3L1P, CMTM5, PARP12, TTF1, PPIH, PARPBP, MTCP1, CFTR, CIT, MAD2L1, KIF2C, TRUB2, CDC7, CENPM, PNKP, EDF1, C8orf74, DUT, OR4N4,
CCDC159, TSEN2, TMEM141, POLR3E, PLEKHH3, ATG16L2, NIT1, ZGRF1, WDR5, ADARB2, PLIN1, UTS2R, CFAP276, RPA4, ZNF367, TKFC, TROAP, ARPC5L, DHRS13, LIN54, PDE1A, SEC24B-AS1, CDC20, ATP2B3, CYBB,
SLC25A20, LOC728175, LSM6, RRN3P2, LRP8, NDUFB4, OR2H1, LINC00421, EVX1, ADCY7, HDGF, PDE6H, LOC100507391, BRCA1, MPL, TBXA2R, UBALD2, ALDH1L1, PRC1, TEX13A, APEH, SNAPC5, RGS14, RNLS, TTC27,
NT5C, THOC7, HTT, RECQL5, PHF19, QSOX2, TMEM250, TMOD1, LOC100507530, ANKRD30BL, KRT14, CHCHD4, ZFR2, CCL1, PDS5A, MCM5, ARL6IP1, TMEM203, USP1, UBAC1, JPT2, IGHE, KAT8, MOGAT1, PRIM1,
CACNG2, SFMBT1, PSMB4, LOC171391, PSMC3IP, PRNT, ART1, GFRA3, METTL26, NFATC2IP, NUSAP1, METTL18, TK1, NCAPG, IQCF4P, TATDN2, HMMR, TOMM6, MYCNOS, GTSE1, WDR90, CDT1, FKBPL, BARD1, PRSS33,
DPPA5, MIS18BP1, CAMK2N2, ASF1B, PTTG1, LOC284933, PRR11, ALG10B, CYP8B1, FAM81B, MED22, DEFA5, PHF5A, PAGR1, MCM2, EPB42, CDCA3, DDX28, CENPW, DENND1A, RAD9A, H1-3, PAPOLB, FLT4, ABCA2,
GRK6, FLT3, CDCA8, PAX2, PPIL3, H3C8, ZNF619, MAPK10, STIL, CIP2A, FEN1, ACD, MXD3, MTNR1B, SIGLECL1, EXOSC2, FBXW5, KLHDC4, PALB2, NLRP12, PRPF38A, RBM14, TMEM105, SOHLH1, LINC00485,
CEP131, SPAG5, JMJD7, TONSL, EMILIN2, CNTN1, IGLV3-10, KCNK3, CRYBA2, NIF3L1, EQTN, KRT72, ZDHHC23, PYCR3, DIAPH1, MYLK-AS1, IGHMBP2, CCDC177, HCN4, FLJ35816, C6orf136, RNF208, DHH, SAMD10, UQCC4,
PSMB8, NHERF4, CABP2, LINC02210, MUTYH, LRTM3, SCNN1B, TFAP2E, FAM133A, BUB1B, LOC100505555, MCM3, FANCM, ORC6, H1-10, LOC284080, DNAJC4, OPALIN, TEX44, FUT2BP, DMBT1, SHISA8, LINC00482, GPSM2, POU2AF2,
NR2E3, PTPN5, LINC00308, TEX47, KIF4A, COMTD1, OR5E1P, MYO19, LIPJ, F13B, LINC00445, CEP85, RNASEH2A, KPLCE, CCR2, METTL15, UBE2I, FPGS, LYSMD4, LDLR, OR10J1, AQP2, BRME1, HCRTR1, SPMIP2,
KNTC1, WHR1, ARR3, CYB5R1, TTLL12, CCNA2, CASC2, ABI3, TRMT44, MYH11, POLR2H, PDCD10, INIP, AFDN-DT, KHDC1L, ASPM, KIF14, VIPR2, ADAMTSL2, PACSIN1, SUV39H1, MRPS2, PDE4C, PKMYT1, DCAF1,
INPP5E, PCDHGA10, EBP, DSG1, TMEM102, CLASRP, CHTOP, DMAP1, CRYBG2, MSMO1, SIGLEC16, CBLN2, DENND6A, CTC1, LILRB4, GFI1, SLC27A6, ENO1-AS1, CDC25C, ZNF717, NUDT19, DYRK4, FANCD2, DIPK2B, RSPO3,
UNC5A, PIF1, HAUS3, PCDHGA11, TRNAU1AP, SMYD1, FERD3L, LGR6, CENPC, HLA-DPB1, SMC4, CLSTN3, ADAM20, FYB2, ZSCAN20, LCN2, NUP37, PLK1, NR2C2AP, APOH, NUP54, CCDC33, CD84, LOC100652972, RMI2,
PRR30, ZNF268, SPRR3, CNTRL, TTF2, LOC100130100, ARHGEF5, NEK2, LOC100130111, GCA, PIH1D1, CHDH, LOC340074, RAB36, B3GALT5-AS1, PDE4A, NFAM1, P2RY2, POLE, THAP3, P4HTM, GLRA1, CCNB1, ICAM3, CELSR1,
NAA35, RAD51AP1, PLS1, SPATC1L, POU2AF1, SSX3, ARF2P, SLC25A10, CDK5RAP2, SUN5, ZNF768, MKI67, TRIP13, PABPC1L2B, ATAD5, LHX8, CTCF, SLC26A1, CLEC12A, SLC60A1, CDK9, MRRF, MMP7, CCDC191, FAM215A,
C2orf68, NCAPH, BLM, SASS6, TNR, UBXN10, POLD3, TOPBP1, RIBC2, C1RL-AS1, GAST, ENO1, OR2L1P, CDK2, PDHA2, LOC100128361, LHFPL4, DTL, RPA3, ATPAF1, PPA2, CHAF1A, NACA4P, SSNA1, DUS1L,
ARHGEF39, NEIL3, RFC1, ZFY-AS1, DCAF12L2, TFCP2L1, PRR34, CST6, RPUSD1, PHACTR1, MUS81, NDUFAB1, GMNN, ZNHIT3, LTAP1, ORC1, MMAB, BRD7, HMGA1, LSAMP-AS1, NTN3, ZP1, ZBTB32, KARS1, PIGR,
TGM3, STX17, REXO4, ZNF721, LOC100507054, CR1, HASPIN, PROZ, DYNLT2, TCERG1, TXN, CENPQ, STRBP, MELTF-AS1, TRA2B, SURF1, CATSPER3, HLA-DQB2, LOC100507534, MZF1, SPATA31E1, PTGES3, GSDMD, FAM120AOS, TDRD7,
SHISA3, CENPA, FRYL, BAIAP3, DEPDC1B, FUBP1, GTF3C5, CDK18, KLKB1, INSL6, SIGLEC10, DNAH7, CIMIP4, DDIAS, LOC644656, PPT1, LOC100507351, ZNF324B, ACCS, TRPV2, SNORA74A, TOP2A, THOC2, DRD3, MRPL53,
INCENP, SEMA5B, NDC1, CD93, PRF1, ZC2HC1C, TNFSF14, SMPD2, PRDM10, CREB3L4, ENOSF1, LCN15, CHRNB2, FATE1, LEAP2, RNASEH2C, ECT2, BRIP1, BIRC5, ZBTB7C, RAI1, TRPT1, SYNE2, PRODH, TAC4,
FUT6, SPON1, LOC100289230, LINC00593, SMC1A, UMOD, MTNR1A, HINT2, LYAR, GRWD1, PRAMEF12, CHST6, LOC284661, CDCA5, VNN3P, NELL2, HADH, KCNAB3, TPSAB1, MAGEB4, ADAMTS9-AS1, PRDM12, ARRDC1, IDNK, MYOZ3,
TARS2, FUT1, TERT, MRPL16, MAK, PRSS8, RPL3L, PPIE, TICRR, COQ3, NCAPD3, HJURP, KHDC3L, SPC25, ERC2-IT1, CENPS, GLE1, TTK, FGF12, KRT76, CYP4B1, TAFAZZIN, UBQLN1, USP19, HSPB9,
TRIM15, BPIFB4, TRAV10, RBBP7, DLGAP5, UBE2T, PABIR1, PREX2, SEC14L3, ZNF274, SCN3A, C20orf173, KCND3, GINS3, RRM2, OPLAH, POM121L2, RNF17, CRACDL, GALK2, ADAMTSL3, HNRNPA1, LY6G5C, ABO, DENND1B,
ADRA1D, KNL1, LOC100507330, SSRP1, NPY4R, NMRK2, DUS2, TMEM184A, DCK, MRPS34, DIPK2A, ZBTB7C-AS2, HOXD13, PDK3, IGSF22, NDUFC1, CNPY1, CD52, CENPF, CKAP2L, CD86, ANKH, MYORG, NUP188, WRAP53,
KIF11, GSDMC, SHCBP1, PMCH, FOXR1, BRSK2, HAS1, TEF, CLU, CHAT, EWSR1, KNSTRN, DNAH2, SURF2, DRC3, RADIL, BLK, TSPO2, NAE1, RTEL1-TNFRSF6B, GRIN3B, CFAP20, CD300LG, SLBP, RNF126P1,
GP2, SPRYD4, FAM181B, GALNT13, TMEM92, TEDC1, COX4I1, MVK, TNFRSF13C, GRB7, DFFA, EPHA10, GALNTL5, NUDCD2, GATA1, NEUROD6, C1orf35, KIF20A, CSRP1, TSHZ2, AARS2, POLD1, NMRAL1, SLC30A8, SIRPD,
TOR2A, TENT4A, AURKB, PIM3, AUNIP, FMO2, FGFR3, SIRT5, SSTR4, GJA3, RANBP17, GLS2, ZNF587B, LOC81691, HELLS, MTRR, ZNF91, PON1, GPR31, KRT25, SLC35F3
